Organism: Homo sapiens
Source: Harmonizome dataset DISEASES Text-mining Gene-Disease Association Evidence Scores 2025
Set type: disease
Association: gene-disease associations from automated text-mining of biomedical literature
Measurement: association by text-mining

Genes (597):
FGFR2 FGFR3 MSX2 FGFR1 TWIST1 EFNB1 RUNX2 TCF12 NELL1 RAB23 IL11RA ALX4 FGF8 IHH POR FGF10 SMAD6 ALPL FGF9 FGF13 PHEX FGF3 ARID1B FGF18 FGF4
MSX1 GLI3 CYP26B1 FGF7 SP7 BMP2 EFNA4 FGF2 IFT43 FGF20 FGF16 FGF6 FGF22 FGF17 RECQL4 FREM1 BGLAP FGF5 WDR19 WDR35 AXIN2 GLI1 FBN1 BBS9 IFT122
BMP4 FGFR4 FGF23 NOG ZIC1 SOX9 SHH TGFBR1 TGFBR2 DLX5 IBSP FGFRL1 CYP21A2 TWIST2 TGFB3 CDC45 FGF1 ALX3 VPREB1 COL2A1 CYP17A1 ERF TGFB1 PRRX1 AHDC1
CYP51A1 PTCH1 EPHA4 SPP1 FAM20C EPHA1 IL11 SLC25A24 LRIT3 COL1A1 CTSK TGFB2 IFT140 SOST IRF6 FRS2 GDF6 BMPR1A SPECC1L PTH COLEC11 TCOF1 BMP7 CTNNB1 ALX1
MEGF8 CYP26A1 BMP3 DMP1 LRP5 TNFSF11 IFT52 DUSP6 DLX6 PTPN11 WNT1 SOX6 HAND2 ENPP1 EFNA2 PTHLH COL1A2 MAPK3 TTC21B CYB5A JAG1 GDF5 GLI2 MEPE LMX1B
PTH1R EVC2 IL6ST SMAD3 EMP1 SLC34A3 ZNF462 ZNF341 EN1 WNT3A CRTAP DYNC2H1 BCL11B ACAN CHRD CHD7 ORC4 COL10A1 B3GAT3 ACVR1 IGF1 CYP19A1 SIX2 SEC24D SPRY2
DLX2 EFNB2 PAX9 KIF3A KL KAT6A SMAD2 ADAMTSL4 AXIN1 SMO TBX6 GPC3 NKX3-2 MASP1 IFT80 TBX1 SMAD9 NSD1 COLEC10 SMAD4 FLNA KAT6B CYB5B SKI PDGFRA
TRIM8 PAX3 FUZ AKT1 MAP2K1 TNFRSF11B NPPC GNAS KMT2D SHOC2 DHCR7 PPIG SLC34A1 CYP26C1 SOS1 EXT2 ACP5 SPRY1 SQLE BMPR1B KIF7 PITX2 STAT3 ZP2 GMNN
NFIX EBP DOCK8 FN1 NFIA GRHL3 RECQL5 SUFU BARX2 RSPRY1 DKK1 MMP23B SMURF1 IGF1R EGF EFTUD2 DHH WNT5A P4HB BMP6 LTBP3 TFAP2A HSD3B2 GAPDH TFAP2B
ANKH C2CD3 ALPP TSHR EVC IFT172 IFITM5 SFRP4 OFD1 LTBP2 POMC PGM3 POLR1D GRB2 GPC1 PIK3CA FREM2 PJA1 BMP1 SOX10 GDF2 SOX5 SCARF2 FKBP10 NOTCH2
SPRY3 RECQL OSM DVL1 LRP6 PAX6 SPRY4 POSTN MYO1H IFT88 GALNT3 HRAS CDK13 ORC6 ACTB WNT10B CTF1 VANGL2 FAM20B NPR2 SHOX2 PHOSPHO1 EPHB3 KIAA0586 CYP3A4
TCIRG1 EPHB1 PTH2R MAF PLS3 ALPG IL6 INTU ELN SRY PIK3CG FGF12 OSR2 PIK3CD PIK3CB WNT9A DLX3 WIF1 AMER1 ACTA2 NTRK1 SIX3 MMP13 LEF1 BARX1
FRAS1 LEMD3 RDH10 FOXP2 SMAD5 CEP120 STRA6 SPARC SOX11 COL3A1 KDM6A NF1 SALL1 ZIC2 SH3PXD2B SATB2 ETV5 NIPBL MYH11 DKK2 CYP27B1 ANKRD11 HUWE1 LIF CLCN7
INS WDPCP STAR ZIC4 FOXC1 WLS WNT9B CNTF DONSON TSPEAR WNT4 TP53 P3H1 RET HSD17B3 COL11A1 HNF4A GREM2 FDXR SHOX EP300 EXT1 PLOD2 CYP11B1 ALPI
GAGE12C LMBR1 HOXD13 EFNB3 ZIC3 PITX1 FERD3L ALB TGIF2LX FBN2 CYP1A2 BSX GLB1 HS6ST1 BGN TBX5 CYP11A1 MSMO1 TRAF7 NEK1 AMBN KRAS WNT6 WNT7B HOXA2
GSK3B WNT3 VAX1 EPHA7 IDUA WNT16 SMAD7 MESP2 B3GALT6 WRN SLC25A41 SLC2A10 FOXE1 ALDH1A2 GREM1 TMEM11 SOX2 EFNA5 EXTL3 LHX8 H3-3B KLB CC2D2A SRC CREBBP
FGF11 ETV4 POLR1A IFT81 PPP3CA AP3S2 MECP2 EFNA3 CTCF PDGFRB CDON EPHB2 AZIN1 IL6R TNFRSF11A ANOS1 B4GALT7 FOXG1 TM4SF20 FRZB NOTCH1 CNTLN MMP21 FGF19 ARSB
SHROOM3 BBS1 ESCO2 PCNT WNT10A LZTR1 IGF2 H3-4 TGFBR3 BBIP1 STAT1 H3-5 H3C13 MEF2C LOX MYO7A IRX1 H3C12 IFT27 SNAI2 DCN CD200 JUN TBX22 CCDC160
PAX7 MAP2K2 CHD8 GLIS3 BMPER TMEM145 GAGE12E PTGES3L-AARSD1 BBS2 SH3BP4 AMZ1 NES PRR32 SNAI1 FAM111A TMEM67 SOS2 CYP2R1 ZBTB18 PTCH2 EZH2 OMD BRWD3 IGFBP3 DSPP
EFNA1 LIFR TMEM216 PRR19 CBL ENG GBX2 DVL2 ALDH1A3 EYA1 AARSD1 MTOR CD44 RAB39B PKD1 HSD3B1 PKD2 CACNA1E DLX4 GDF3 PAPSS2 EFEMP2 MED12 DHCR24 GNRH1
MED13L EGFR GDF7 CCN2 FMOD CDH17 NR5A1 TULP4 HNRNPK ACVR2A MYOD1 CDKN1C FLNB ARL13B NFATC1 MKS1 CDT1 BRAF TCTN2 OTX2 SERPINF1 BBS4 TYK2 CELSR1 STARD8
CYP2C19 ADAMTSL2 MYLK ZEB2 SOX3 FOXD3 MBTPS1 IL1B PCDH11X HIVEP3 PXDN MYH3 PRKACG PIEZO1 MEIS2 TRPS1 PRKACA GNPTAB DAND5 POTEF COL11A2 GATA4 SFRP2 MYC BMPR2
PXDNL CDC6 ETS2 PRKACB ARHGAP29 MCPH1 ASPM DNAH8 HEATR5A PCNA HHIP SMOC2 CYP24A1 PRKAR1A F2 CPXM2 GJA1 OCRL CRKL FOXF1 PRKG2 PAX2 TK1 RPGRIP1L DISP1
TBX4 DYNC2LI1 SNAP29 ACVR2B GINS1 SFRP1 PROKR2 CSF1 CHSY3 SMIM23 SOX8 GP1BB PIGO SMCHD1 HOXA11 MCM5 FANCC DVL3 ITGB1 FANCL TGFA PQBP1

Gene set: Craniosynostosis
A synostosis that results_in premature fusion located_in skull. (Human Disease Ontology, DOID_2340)
